Organism: Saccharomyces cerevisiae
Source: YeastEnrichr library GO Biological Process 2018
Set type: genes annotated to a Gene Ontology biological process

Genes (15):
- TMN2 (Tmn2p)
- SMF1 (divalent metal ion transporter SMF1)
- TMN3 (Tmn3p)
- CTR2 (low-affinity Cu transporter)
- MAC1 (Mac1p)
- PIC2 (Cu/Pi carrier)
- GEF1 (Gef1p)
- YLR126C (putative amidotransferase)
- EMP70 (Emp70p)
- VMA3 (H(+)-transporting V0 sector ATPase subunit c)
- SOD1 (superoxide dismutase SOD1)
- CUP2 (Cup2p)
- HAA1 (Haa1p)
- SLF1 (Slf1p)
- COA6 (Coa6p)

Set: cellular copper ion homeostasis (GO:0006878)
